MPT_INCREASED_TESTIS_TUMOR_INCIDENCE
Mus musculus, MSigDB 2026.2.Mm, tumour phenotype ontology

greater than the expected number of abnormal rapidly proliferating cells in the testis, usually in the form of a distinct mass, occurring in a specific population in a given time period

Exact source: MP:0006262

Members (15):
- Nr0b1 (nuclear receptor subfamily 0, group B, member 1)
- Cdkn1a (cyclin dependent kinase inhibitor 1A)
- Nbn (nibrin)
- Ar (androgen receptor)
- Sf1 (splicing factor 1)
- Kitl (kit ligand)
- Men1 (multiple endocrine neoplasia 1)
- Sptbn1 (spectrin beta, non-erythrocytic 1)
- Ndrg2 (N-myc downstream regulated gene 2)
- Inha (inhibin alpha)
- Fzr1 (fizzy and cell division cycle 20 related 1)
- Trp53 (transformation related protein 53)
- Cdkn2c (cyclin dependent kinase inhibitor 2C)
- Dnd1 (DND microRNA-mediated repression inhibitor 1)
- Cop1 (COP1, E3 ubiquitin ligase)
